Organism: Homo sapiens
Source: Enrichr library Rummagene transcription factors
Set type: gene sets mined from supplementary tables of open-access papers
Resource: https://rummagene.com/

Genes (545):
ABCB8, ABCD2, ABHD14A, ABHD14B, ACSL4, ACTA2, ADAMTS1, ADAMTS3, ADAT1, ADNP2, ADPRHL1, ADRA2C, AICDA, AIF1L, AKR1E2, ALCAM, ALG1, ALG1L2, ALG3, ANKS6, ANO3, ANO5, ANPEP, AP1S3, APPL2,
AQP1, AQP3, ARB2A, ARG2, ARHGAP10, ARHGAP35, ARHGAP36, ARHGEF17, ARHGEF26, ARHGEF39, ARHGEF7, ARL4C, ARPC1B, ARSB, ASB1, ASCL1, ASPH, ASRGL1, ATG5, ATP1B2, ATP6V1C1, ATP8B2, ATXN1, B2M, B3GNT9,
B4GALNT4, BAG3, BAIAP2L1, BAMBI, BASP1, BAZ1A, BCKDHB, BCKDK, BCL11A, BCL2L11, BEND5, BIRC5, BLOC1S2, BMAL1, BMP1, BMP2, BOD1L1, BRINP2, BRMS1L, BRSK2, BTN2A1, BTN2A2, BTN2A3P, C1QTNF6, C5,
CA12, CACHD1, CACNA1G, CAMSAP2, CAPNS1, CAPRIN2, CARHSP1, CASP3, CASP4, CASP5, CBLN2, CCDC171, CCDC34, CCDC40, CCDC50, CCDC77, CCDC80, CCDC82, CCNE1, CCNG1, CCNG2, CCSER1, CCSER2, CD151, CD9,
CDC37L1, CDK4, CDKL5, CDKN1A, CELF5, CENATAC, CEP128, CEP76, CERS2, CERS5, CERT1, CHEK2, CHGB, CLU, CMTM1, CNKSR2, CNTFR, CNTNAP2, CNTRL, COLGALT1, COPZ2, CPD, CPLX2, CPNE4, CPSF1,
CPVL, CRABP2, CRYZL1, CSF1, CSNK2A2, CSTF3, CTNNA2, CYB561A3, CYB5R3, DAAM1, DAB2IP, DCAF12, DCN, DDHD1, DDIAS, DDIT4, DDX39A, DDX55, DENND5B, DEPDC1B, DHDDS, DHX32, DHX40, DIPK1B, DIXDC1,
DNAJB5, DOCK9, DRC4, DUS1L, E2F1, EDEM2, EDIL3, EFNA2, EFNB2, ELMOD1, ELN, EME1, ENO3, EPDR1, EPHA6, EPHB2, EPHB4, EPHX1, ERAP1, ERI2, ETNK1, F11R, FAM181B, FAM184A, FAM222A,
FAM32A, FANCG, FBLIM1, FBXL2, FBXO4, FERMT1, FGD1, FGD6, FGF1, FGFRL1, FJX1, FKBP1A, FKBP1C, FLOT2, FLT1, FMR1, FOSL2, FOXK2, FOXP4, FREM1, FUZ, FYRD1, GALNT11, GALNT14, GBF1,
GCOM1, GDF11, GFRA2, GPC2, GPR137B, GPR22, GPR39, GPRC5B, GRK5, GRM7, GSTM2, H1-3, H2AC4, H2AC8, H2BC18, HGF, HMGXB4, HPCAL1, HS6ST3, HSD3B7, HSPA12A, HSPA13, HSPA14, ICA1, IGF2,
IGSF1, IGSF9, IL17RC, INPP5A, INPP5F, INSRR, IPO13, IRF6, ISYNA1, ITGA2, ITGAV, ITGB8, JMJD8, JPT1, KAT8, KCNA3, KCNH2, KCNMB4, KIF24, KIF5A, KIT, KLF7, KLHL13, KPNB1, L3MBTL3,
LACTB2, LAMB2, LHX8, LINGO2, LMNA, LMO7, LRP5, LRR1, LRRC7, LRTOMT, LTBP2, LTK, LYPD1, MAGEC2, MAOB, MAP6, MAP7D2, MAPK12, MAPKAPK3, MARVELD1, MBNL3, MBTD1, MCAM, MECP2, MEF2A,
METTL22, MFHAS1, MGRN1, MICU1, MIMS1, MINDY4, MLLT3, MMP15, MPI, MRPL12, MSANTD3-TMEFF1, MSRB2, MTSS1, MTUS1, MVP, MXI1, MYH10, MYO10, MYO1E, MYORG, MYZAP, NCAPD3, NCDN, NFASC, NFATC2IP,
NFIB, NHSL3, NICN1, NID2, NIPAL3, NLGN2, NMT2, NOS1, NOTCH3, NPY, NR0B2, NRBP2, NRTN, NSF, NTS, NUBP1, NUP62, OAS1, OAT, OBI1, ORMDL3, OSBPL7, P2RX6, P3H4, P4HA2,
PAK2, PALLD, PALMD, PANX1, PARL, PATJ, PCDHB10, PCDHB14, PCDHB6, PCDHB9, PCDHGC5, PCGF2, PDE11A, PDGFRL, PDLIM2, PDLIM5, PEX6, PFKFB2, PGF, PHACTR2, PHF12, PHLPP1, PHYH, PIANP, PIAS3,
PIR, PITPNC1, PKN3, PLAUR, PLCG1, PLK1, PLPP5, PLPPR2, PLPPR3, PLXNA4, PMP22, PMPCA, PMVK, PNKP, POLD1, POLDIP2, POLQ, POLR1D, POLR2M, POLR3F, POMK, PPARA, PPIC, PPP1R11, PPP1R16B,
PPP1R26, PPP1R3C, PPP2R1B, PREX1, PRIM1, PRKAR1A, PROS1, PRR11, PSD3, PTGER3, PTGFR, PTOV1, PTPDC1, PTPN18, PTTG1, PTTG2, PTTG3P, QPRT, QSOX2, RACGAP1, RAD51B, RASGRP1, RASSF2, RBBP7, RBM38,
RBPMS2, RCOR2, RD3, RECK, REEP2, REEP3, RELN, RERG, RGS9, RHNO1, RIMS1, RNASEH2A, RNF11, ROBO1, RPH3A, RPN1, RPRD1A, RPRD1B, RRAGD, RSRC2, RSU1, RUMY1, RUMY2, RUMY3, RUMY4,
S1PR3, SAMD10, SAMD14, SCFD2, SEC61A1, SEC61A2, SEMA4F, SEMA6C, SENP1, SENP3, SERPINF1, SESN3, SH2B1, SH3BP5, SHB, SIK2, SIPA1, SIPA1L1, SIX4, SLC12A4, SLC12A6, SLC17A5, SLC25A10, SLC27A6, SLC2A1,
SLC33A2, SLC35D4, SLC35G1, SLC36A1, SLC44A3, SLC7A5, SLC8A3, SLC9A6, SLC9B2, SLIT1, SMC3, SMCHD1, SMPD3, SNAI1, SNX3, SPAG6, SPARC, SPECC1, SPSB3, SRR, ST6GALNAC6, STAC2, STK10, STK35, STT3A,
STX6, SULF2, SYVN1, TAF4, TAP2, TBL3, TCFL5, TCTA, TEAD3, TEDC2, TEN1, TET1, TFPI, TFPI2, TGIF2, THSD4, TLE1, TMC6, TMED3, TMEFF1, TMEFF2, TMEM100, TMEM120B, TMEM150A, TMEM17,
TMEM80, TMOD2, TNFRSF21, TNRC6A, TOMT, TOP2A, TRIB2, TRIM16, TRIM16L, TRIM50, TRIM9, TRMT2B, TSC22D1, TSPAN2, TTC39A, UBAC2, UCP2, UEVLD, URI1, USP12, USP2, USP25, USP28, VANGL1, VCAN,
VIP, WDR24, WEE1, WNK1, XKR5, YBX2, YWHAH, ZBTB10, ZC4H2, ZCCHC24, ZDHHC17, ZFHX3, ZHX1, ZMIZ2, ZNF395, ZNF511, ZNF606, ZNF804A, ZNF827, ZSCAN2

Set: PMC6811834-sby183 Suppl Supplementary Data Set 1.xls-ZNF804A DEX FDR 0 01-Gene Symbol ZNF804A
Study: PMC6811834
